# fibrosis

Organism: Homo sapiens
Source: Enrichr library OMIM Disease
Set type: genes associated with a disease
Resource: http://www.omim.org/downloads

Genes (11):
C5, CFM1, CFTR, KIF21A, PHOX2A, SFTPA1, SFTPA2, SM2, TERT, TGFB1, TUBB3
